Disease: antisynthetase syndrome
Species: Rattus norvegicus
Database: Rat Genome Database disease ontology annotations
Description: An autoimmune disease that is characterized by myositis, arthralgia, Raynaud phenomenon, mechanic hands, interstitial lung disease, and serum autoantibodies to aminoacyl transfer RNA synthetases.
Identifier: DOID:0080744
Parent terms: is a syndrome; is a autoimmune disease; is a myositis
Evidence codes: ISO sequence orthology

Genes annotated directly (2):
- Il1b (interleukin 1 beta): ISO from ClinVar
- Muc5b (mucin 5B, oligomeric mucus/gel-forming): ISO from ClinVar PMID:21506741
